Gene list: Upper Airway Obstruction
Species: Homo sapiens
Database: Harmonizome dataset DisGeNET Gene-Disease Associations
Description: Increased resistance to the passage of air in the upper airway. (Human Phenotype Ontology, HP_0002781)
Link: https://www.disgenet.org/browser/0/1/0/C0740852
Set type: disease
Association: gene-disease associations curated from genetic association studies
Measurement: genetic association by data aggregation from genome-wide association and other genetic association studies

Genes (15):
- CLASP1 (cytoplasmic linker associated protein 1)
- SOX9 (SRY-box transcription factor 9)
- CDK13 (cyclin dependent kinase 13)
- POR (cytochrome p450 oxidoreductase)
- BTNL2 (butyrophilin like 2)
- COL11A1 (collagen type XI alpha 1 chain)
- FGFR2 (fibroblast growth factor receptor 2)
- KCNJ6 (potassium inwardly rectifying channel subfamily J member 6)
- GHRHR (growth hormone releasing hormone receptor)
- GHRH (growth hormone releasing hormone)
- GNE (glucosamine (UDP-N-acetyl)-2-epimerase/N-acetylmannosamine kinase)
- SH3BP2 (SH3 domain binding protein 2)
- FGFR3 (fibroblast growth factor receptor 3)
- HLA-DRB1 (major histocompatibility complex, class II, DR beta 1)
- ZSWIM6 (zinc finger SWIM-type containing 6)
